Organism: Homo sapiens
Source: Human Phenotype Ontology gene annotations

Genes with this phenotype in their diseases (4):
- FAS (Fas cell surface death receptor): Vogt-Koyanagi-Harada disease (ORPHA:3437, very frequent)
- TMCO1 (transmembrane and coiled-coil domains 1): craniofacial dysmorphism, skeletal anomalies, and impaired intellectual development 1 (OMIM:213980)
- PTPN22 (protein tyrosine phosphatase non-receptor type 22): Vogt-Koyanagi-Harada disease (ORPHA:3437, very frequent)
- HLA-DRB1 (major histocompatibility complex, class II, DR beta 1): Vogt-Koyanagi-Harada disease (ORPHA:3437, very frequent)

Phenotype: Poliosis
Circumscribed depigmentation of the hair of the head or the eyelashes.
Identifier: HP:0002290
Synonyms: Patch of white hair; White patch
Parent terms: is a Patchy hypopigmentation of hair
